ABHD1
Homo sapiens, miEAA, NPInter mature

microRNAs (4):
hsa-miR-129-2-3p, hsa-miR-129-5p, hsa-miR-299-3p, hsa-miR-665
